# hindbrain development

Organism: Mus musculus
Source: Gene Ontology annotations
Aspect: biological process
Evidence codes: IDA direct assay; IEA electronic annotation; IGI genetic interaction; IMP mutant phenotype; ISO sequence orthology; ISS sequence or structural similarity

The process whose specific outcome is the progression of the hindbrain over time, from its formation to the mature structure. The hindbrain is the posterior of the three primary divisions of the developing chordate brain, or the corresponding part of the adult brain (in vertebrates, includes the cerebellum, pons, and medulla oblongata and controls the autonomic functions and equilibrium).

Genes annotated directly (23):
- Neurod1 (neurogenic differentiation 1): acts upstream of or within, IMP (results in development of cerebellum) PMID:16368089
- Smad9 (SMAD family member 9): acts upstream of or within, IMP (results in development of hindbrain) PMID:15899870
- Nfib (nuclear factor I/B): acts upstream of or within, IMP (results in development of pons) PMID:15632069
- En2 (engrailed 2): acts upstream of or within, IGI with En1 (results in development of future hindbrain) PMID:15607945 | involved in, IEA
- Ptf1a (pancreas specific transcription factor, 1a): involved in, IDA PMID:11318877
- Kdm2b (lysine (K)-specific demethylase 2B): involved in, IMP PMID:21220025
- Bmp7 (bone morphogenetic protein 7): involved in, IGI with Bmp5 PMID:10079236
- Smarca4 (SWI/SNF related, matrix associated, actin dependent regulator of chromatin, subfamily a, member 4): acts upstream of or within, IMP (results in development of cerebellar cortex) PMID:16330018
- Gbx2 (gastrulation brain homeobox 2): acts upstream of or within, IMP (results in development of rhombomere 1) PMID:15829521; IMP (results in development of rhombomere 2) PMID:15829521; IMP (results in development of rhombomere 3) PMID:15829521; IMP (results in development of rhombomere 4) PMID:15829521; 4 more
- Bmp5 (bone morphogenetic protein 5): involved in, IGI with Bmp7 PMID:10079236
- En1 (engrailed 1): acts upstream of or within, IGI with En2 (results in development of future hindbrain) PMID:15607945 | involved in, IEA
- Wls (wntless WNT ligand secretion mediator): involved in, IMP (occurs in head) PMID:20614471
- Hoxa1 (homeobox A1): acts upstream of or within, IMP (results in development of rhombomere 3) PMID:15367676; IMP (results in development of rhombomere 4) PMID:15367676; IMP (results in development of rhombomere 5) PMID:15367676
- Smad1 (SMAD family member 1): acts upstream of or within, IMP (results in development of hindbrain) PMID:15899870
- Hnf1b (HNF1 homeobox B): acts upstream of or within, IMP (results in development of rhombomere 4) PMID:15872003; IMP (results in development of rhombomere 5) PMID:15872003
- Cep290 (centrosomal protein 290): involved in, ISS
- Ctnnb1 (catenin beta 1): involved in, IMP (happens during embryo development) PMID:11262227
- Aldh1a2 (aldehyde dehydrogenase family 1, subfamily A2): acts upstream of or within, IMP (results in development of rhombomere 3) PMID:15872003; IMP (results in development of rhombomere 4) PMID:15872003; IMP (results in development of rhombomere 5) PMID:15872003
- Neurog3 (neurogenin 3): involved in, IEA
- Pax6 (paired box 6): involved in, ISO
- Tbr1 (T-box brain transcription factor 1): acts upstream of or within, IMP (results in development of deep cerebellar nucleus) PMID:16540585
- Gli2 (GLI-Kruppel family member GLI2): acts upstream of or within, IGI with Shh (results in development of cerebellum) PMID:15496441; IMP (results in development of cerebellum) PMID:15496441; IMP (results in development of cerebellum) PMID:8575294
- Shh (sonic hedgehog signaling molecule): acts upstream of or within, IMP (results in development of cerebellum) PMID:15183722; IGI with Gli2 (results in development of cerebellum) PMID:15496441

Further genes annotated to more specific terms (178):
Aars1, Psmg1, Hoxa2, Herc1, Atg7, Sema4c, Lef1, Pianp, Ncstn, Abl2, Grin1, Psen1, Nanos1, Arcn1, Atp7a, Lmx1b, Nav2, Scrib, Gpr161, Atp1b2, Zbtb18, Ezh2, Lhx5, Atxn2, Nrxn1,
Cd3e, Cacna1a, Phox2a, B4galt2, Kat2a, Atp2b2, Dll1, Socs7, Smo, Neurod2, Otx2, Ncoa1, Mdk, Fbxo41, Foxc1, Naglu, Kcne1, Klhl1, Ccdc134, Agtr2, Sez6, Kndc1, Ulk1, Sez6l, Slc25a46,
Bcl2, Sptbn2, Usp9x, Ptprs, Gdf10, Cdk5, Hspa5, Flna, Grin3a, Pcnt, Ogdh, Hoxb2, Atrn, Cntnap2, Igf1r, Cul5, Caps2, Prox1, Sdf4, Kcnc1, Rnf7, Atf2, Nr2c2, Lmx1a, Ophn1,
L1cam, Phox2b, Otx1, Rpgrip1l, Sstr1, Itgb1, Rora, Crk, Ephb1, Myo16, Cplane1, Hap1, Nfix, Cdk5r2, Gnpat, Serpine2, Pantr2, Ptbp2, Whrn, Map2k1, Atf5, Samd4b, Gba1, Ephb2, Abl1,
Nlgn4l, Cdk5r1, Uqcrq, Egr2, Tuba1a, Lrp6, Agtpbp1, Myh10, Gsx2, Comt, Hes1, Lpar1, Ttll1, Foxa2, Gata2, Pfdn1, Cntn1, Gpx4, Igsf3, Coq8b, Abat, Rere, Cend1, mt-Co1, Zfp365,
Cbs, Mecp2, Hes3, Gli1, Pdss2, Ccr1, Arl13b, Faim2, Ttc21b, Trp53, Kif14, Gabrb3, Wnt7a, Zfp423, Ttbk2, Ascl1, Ctnna2, Clp1, Mafb, Fzd4, Nog, Skor2, Plxna2, Foxp2, Hoxb3,
Dab1, Ptpn11, Cbln1, Pou4f1, Nhlh2, Wnt1, Hspa8, Lhx1, Sez6l2, Crkl, Atic, Rbfox2, Trnp1, Dlc1, Dixdc1, C5ar1, Gart, Slc4a7, Ldb1, Grid2, Fcgr2b, Hoxb1, Fktn, Gas1, mt-Nd4,
Rfx4, Psap, Sec24b

Identifier: GO:0030902
Synonyms: rhombencephalon development
Parent terms: is a animal gross anatomical part developmental process; part of brain development
Child terms with annotated genes: cell differentiation in hindbrain (34); cell proliferation in hindbrain (8); cell migration in hindbrain (23); rhombomere development (9); medulla oblongata development (5); hindbrain morphogenesis (66); hindbrain maturation (7); fourth ventricle development (2); metencephalon development (152)
